# GOBP_MESODERMAL_CELL_MIGRATION

Organism: Mus musculus
Source: MSigDB 2026.2.Mm, GO biological process

mesodermal cell migration

Members (7):
Mesp2, Apela, Mesp1, Nckap1, Fgf8, Epb41l5, T

Exact source: GO:0008078
